Compound: TOLYL BORONIC ACID
Species: Homo sapiens
Database: Probes & Drugs

Targets (5):
- AMPC: biochemical pActivity 5.27
- CA2 (carbonic anhydrase 2): biochemical pActivity 4.97
- LIPG (lipase G, endothelial type): biochemical pActivity 4.77; cellular pActivity 4.66
- LPL (lipoprotein lipase): biochemical pActivity 5.05; cellular pActivity 4.6
- NCE103: biochemical pActivity 5.05
